Sorafenib Metabolism Pathway
Rattus norvegicus, PathWhiz, Enrichment Map gene sets

Identifier: PW000624
Note: members projected from human orthologs

Genes (12):
Pdia2 Sdf2l1 Ugt1a1 Cyp2b2 Cyp2c11 Pdia6 Hyou1 Ugt1a9 Pdia4 Erp29 Dnajb11 Hspa5
